Organism: Danio rerio
Source: Gene Ontology annotations
Aspect: molecular function
Evidence codes: ISS sequence or structural similarity

Genes annotated directly (1):
- myod1 (myogenic differentiation 1): enables, ISS

Further genes annotated to more specific terms (53):
- sox3 (SRY-box transcription factor 3)
- atf4a (activating transcription factor 4a)
- irf4a (interferon regulatory factor 4a)
- mazb (MYC-associated zinc finger protein b (purine-binding transcription factor))
- bmal1b (basic helix-loop-helix ARNT like 1b)
- sox19a (SRY-box transcription factor 19a)
- pbx1b (pre-B-cell leukemia homeobox 1b)
- sox18 (SRY-box transcription factor 18)
- sox2 (SRY-box transcription factor 2)
- clocka (clock circadian regulator a)
- pbx3a (pre-B-cell leukemia homeobox 3a)
- znf628 (zinc finger protein 628)
- tfap2e (transcription factor AP-2 epsilon)
- sox1b (SRY-box transcription factor 1b)
- sox21b (SRY-box transcription factor 21b)
- mtf1 (metal-regulatory transcription factor 1)
- si:ch73-299h12.8 (si:ch73-299h12.8)
- znf750 (zinc finger protein 750)
- atf5b (activating transcription factor 5b)
- pbx2 (pre-B-cell leukemia homeobox 2)
- mixl1 (Mix paired-like homeobox)
- gmeb2 (glucocorticoid modulatory element binding protein 2)
- znf423 (zinc finger protein 423)
- elf3 (E74 like ETS transcription factor 3)
- sox21a (SRY-box transcription factor 21a)
- zgc:171506 (zgc:171506)
- rbpjl (recombination signal binding protein for immunoglobulin kappa J region-like)
- alx4a (ALX homeobox 4a)
- grhl2a (grainyhead like transcription factor 2a)
- znf219 (zinc finger protein 219)
- zgc:174310 (zgc:174310)
- nkrf (NFKB repressing factor)
- tfap2a (transcription factor AP-2 alpha)
- zbtb48 (zinc finger and BTB domain containing 48)
- sox14 (SRY-box transcription factor 14)
- rreb1a (ras responsive element binding protein 1a)
- znf276 (zinc finger protein 276)
- tfcp2l1 (transcription factor CP2-like 1)
- tfcp2 (transcription factor CP2)
- meis2a (Meis homeobox 2a)
- gmeb1 (glucocorticoid modulatory element binding protein 1)
- rreb1b (ras responsive element binding protein 1b)
- sox1a (SRY-box transcription factor 1a)
- si:cabz01069015.1 (si:cabz01069015.1)
- nfyba (nuclear transcription factor Y, beta a)
- ehf (ets homologous factor)
- ubp1 (upstream binding protein 1)
- sox19b (SRY-box transcription factor 19b)
- alx1 (ALX homeobox 1)
- tfap2d (transcription factor AP-2 delta (activating enhancer binding protein 2 delta))
- tcf21 (transcription factor 21)
- zbtb16b (zinc finger and BTB domain containing 16b)
- prdm16 (PR domain containing 16)

GO term: DNA-binding transcription activator activity
A DNA-binding transcription factor activity that activates or increases transcription of specific gene sets.
Identifier: GO:0001216
Parent terms: is a DNA-binding transcription factor activity
Child terms with annotated genes: DNA-binding transcription activator activity, RNA polymerase II-specific (53)
